Organism: Homo sapiens
Source: Harmonizome dataset DisGeNET Gene-Disease Associations
Set type: disease
Association: gene-disease associations curated from genetic association studies
Measurement: genetic association by data aggregation from genome-wide association and other genetic association studies

Genes (18):
ACAN ACTB ACVR1 CD34 COX8A DES LRIT1 NDRG4 NOTCH3 PAM PDGFRB PECAM1 S100A1 S100B SHCBP1 SMS SMUG1 VIM

Set: Infantile Myofibromatosis
Link: https://www.disgenet.org/browser/0/1/0/C0432284
